response to UV-C
Caenorhabditis elegans, Gene Ontology annotations

Any process that results in a change in state or activity of a cell or an organism (in terms of movement, secretion, enzyme production, gene expression, etc.) as a result of a UV-C radiation stimulus. UV-C radiation (UV-C light) spans the wavelengths 100 to 280 nm.

Identifier: GO:0010225
Synonyms: response to germicidal ultraviolet light stimulus; response to germicidal ultraviolet radiation stimulus; response to shortwave ultraviolet light stimulus; response to shortwave ultraviolet radiation stimulus; response to UV-C light stimulus; response to UV-C radiation stimulus
Parent terms: is a response to UV
Aspect: biological process
Evidence codes: IMP mutant phenotype

Genes annotated directly (4):
- umps-1 (Orotidine 5'-phosphate decarboxylase): involved in, IMP PMID:24262006
- lem-3 (Ankyrin repeat and LEM domain-containing protein 1 homolog): involved in, IMP PMID:22383942
- xpa-1 (XPA C-terminal domain-containing protein): involved in, IMP PMID:19879883; IMP PMID:22383942
- gst-10 (Glutathione S-transferase P 10;glutathione transferase): involved in, IMP PMID:16164425
